# PD231923

Organism: Homo sapiens
Source: Probes & Drugs

Targets (14):
- ALDH1A1 (aldehyde dehydrogenase 1 family member A1): biochemical pActivity 5.45
- BLA(TEM-2): cellular pActivity 5.36
- FFP: biochemical pActivity 4.6
- FTL (ferritin light chain): biochemical pActivity 4.5
- GAA (alpha glucosidase): biochemical pActivity 4.6
- KDM4E (lysine demethylase 4E): biochemical pActivity 4.6
- KMT2A (lysine methyltransferase 2A): biochemical pActivity 4.55
- LMNA (lamin A/C): biochemical pActivity 4.45
- MAPT (microtubule associated protein tau): biochemical pActivity 4.85
- MEN1 (menin 1): biochemical pActivity 4.55
- NPSR1 (neuropeptide S receptor 1): biochemical pActivity 5.1
- RORC (RAR related orphan receptor C): biochemical pActivity 4.68
- TLR9 (toll like receptor 9): cellular pActivity 5.26
- USP2 (ubiquitin specific peptidase 2): biochemical pActivity 4.95
